# Pos Reg Insulin Secretion Involved in Cellular Response to Glucose Stimulus (GO:0035774)

Organism: Homo sapiens
Source: Enrichr library GO Biological Process 2026
Set type: genes annotated to a Gene Ontology biological process
Resource: http://www.geneontology.org/

Genes (17):
- ADCY8 (adenylate cyclase 8)
- ALDOA (aldolase, fructose-bisphosphate A)
- BAIAP3 (BAI1 associated protein 3)
- C2CD2L (C2CD2 like)
- EFNA5 (ephrin A5)
- GCG (glucagon)
- GNAS (GNAS complex locus)
- GPLD1 (glycosylphosphatidylinositol specific phospholipase D1)
- HLA-DRB1 (major histocompatibility complex, class II, DR beta 1)
- MRGPRE (MAS related GPR family member E)
- PHPT1 (phosphohistidine phosphatase 1)
- PLA2G6 (phospholipase A2 group VI)
- PPP3CB (protein phosphatase 3 catalytic subunit beta)
- RFX6 (regulatory factor X6)
- STX4 (syntaxin 4)
- TRPM4 (transient receptor potential cation channel subfamily M member 4)
- TUNAR (transmembrane neural differentiation associated intracellular calcium regulator)
